regulation of cardiac muscle contraction
Danio rerio, FishEnrichr library Phenotype GeneRIF Predicted zscore

Set type: genes predicted for the term from their co-expression with genes already linked to it

Genes (80):
mef2ca, fgf3, cdon, alcama, smyd1b, rbm24a, il6st, bmp10, popdc2, cdh2, pgk1, plekha7a, myh10, gata5, aqp8a.1, stac3, tmem88a, unc45b, ednraa, lama5, dlst, sgcd, cdh5, tek, nppb,
trim63a, cmlc1, myo18aa, hspb7, gna12a, flncb, notch1b, lrrc39, vdac2, trpv4, gapdh, nkx2-5, tnnt2a, cav1, kank2, mylk3, heg1, macf1a, gata4, fgfrl1a, mustn1b, msrb3, wnt2ba, wwtr1, gpib,
gas6, styxl2, kcnh6a, dtnba, avpr1aa, adgra2, myo18ab, myo1ea, rock2a, tbx20, itga5, dusp6, myo1cb, nppa, ppp2r3a, tgfb2, mcamb, tbx5a, zeb1b, tgfb3, jam3b, ghrb, cav3, gata6, wnt2bb,
rnf207b, actc2, nme2b.2, vclb, hspb11
